Disease: estrogen receptor-negative breast cancer
Species: Saccharomyces cerevisiae S288C
Database: Alliance of Genome Resources disease annotations
Description: A hormone receptor-negative breast cancer that is characterized by the absence of estrogen receptors.
Identifier: DOID:0060076
Parent terms: is a hormone receptor-negative breast cancer
Evidence codes: IEA electronic annotation

Associated genes (3):
- CBR1 (cytochrome-b5 reductase): marker via orthology, IEA based on CYB5R3 (Hsa)
- PGA3 (cytochrome-b5 reductase): marker via orthology, IEA based on CYB5R3 (Hsa)
- AIM33 (cytochrome-b5 reductase): marker via orthology, IEA based on CYB5R3 (Hsa)
